Craniopharyngioma
Homo sapiens, Enrichr library Rare Diseases AutoRIF Gene Lists

Set type: genes associated with a disease
Resource: https://amp.pharm.mssm.edu/geneshot/

Genes (121):
MAL, CA9, MGMT, FABP5, FAU, PTCH1, APC, IGF1R, EPCAM, BCR, DONSON, TP53, CTNNB1, MIF, KIT, GNAS, BMP4, TP63, CRH, GHRH, REN, IGF1, AVP, SHH, CHIA,
MARCO, CEACAM5, INA, XG, CXCL12, CXCR4, CTSK, EGFR, NF1, VEGFA, BAD, PTS, SOX2, TG, IDE, GHRL, PROP1, RAN, SP7, IGFBP3, NSF, NMS, COIL, EGF, PRL,
POLE, CDKN2A, CRP, IGHD, MCM6, KIN, FAS, GHR, NRCAM, MIP, CA2, HESX1, BOLL, AXIN2, TLE5, C6, BMP2, KL, PRKN, INS, FAP, MAP2, LGALS3, GFAP, CKAP4,
GAN, PTEN, BRAF, CDH1, MKI67, CD34, MMP9, PCNA, STH, KRT20, RET, HP, SRI, AIDA, TNF, IDH1, LIF, SMO, TRH, MEN1, MPG, EFS, MIB1, MVD, AFP,
CLDN1, POU5F1, SPARC, GLI2, GAL, ERBB2, SOX9, PIP, VIP, C3, RUNX2, SOX10, POMC, ABO, RHO, CPM, PYY, CAST, RARS1, ARC, CD44
